Organism: Rattus norvegicus
Source: miEAA, GO Annotations indirect mature

microRNAs (8):
- rno-let-7d-5p
- rno-let-7i-5p
- rno-miR-1-3p
- rno-miR-133a-5p
- rno-miR-15b-5p
- rno-miR-16-5p
- rno-miR-21-5p
- rno-miR-34a-5p

microRNA set: extrinsic apoptotic signaling pathway via death domain receptors (GO:0008625)
